Transcription factor: POGK (pogo transposable element derived with KRAB domain)
Species: Homo sapiens
Database: ChEA3 tissue library, heart
Content: genes co-expressed with the factor in samples of this tissue

Co-expressed genes (299):
SUDS3, CTNND1, TTI1, NCBP3, CPSF6, CHD8, XPO7, CRKL, ZNF740, RBM12, SP1, TTC17, ZBED4, SMC3, IPO9, NUP153, BAZ1B, ATXN7L3B, DCAF7, ZNF318, ZNF207, RAD54L2, SETDB1, SNX5, CCNJ,
SRSF6, HEATR6, ZBTB34, ZSCAN25, CELF1, PPP4R3A, LPIN2, KIAA0753, MAP2K4, KDM6A, ARHGAP32, TOPBP1, XRCC5, SIN3A, SFPQ, SPIN1, CDC23, NONO, HNRNPR, MIS12, TP53BP1, LSM14A, CKAP5, TCF20, TCERG1,
XRN2, MED1, RCOR1, TDG, SNRNP200, BCL9, NSD3, ZKSCAN8, ZNF35, GDI2, POLR2D, CAPRIN1, ZNF134, CCNT2, BRD8, SEPTIN8, MEX3C, ZIK1, PRPF8, TLK2, CSTF1, USP7, JADE3, ZNF195, CCT2,
MSL1, ARHGAP42, NUP50, ASXL1, RIMKLB, TP53BP2, RNF34, NFYA, RBFOX2, PIP4K2B, USP42, KDM1A, USP22, CTCF, EXOSC10, ZMYM3, IREB2, ZNF532, ZNF473, ACACA, LGR4, PBX1, LARS1, ZSCAN9, NUP188,
MED28, ZSCAN29, ZSCAN12, DDX42, RNF4, HNRNPK, ZNF623, ZNF606, RBBP8, RRP1B, RPL6, SIMC1, MBTD1, TOMM20, U2SURP, CAMSAP1, SGPL1, DDX18, SMARCAD1, DDX52, FUBP1, LUC7L, TTC28, BTAF1, LDAH,
RBM23, IST1, RP11-382A20.3, KCTD3, NFRKB, SS18, GXYLT1, DDX55, ZNF516, PRPF38A, ARID2, HNRNPUL1, SENP5, SFXN1, POLR3C, TTLL4, E2F5, ZFYVE9, DNMT3A, ZBTB5, HIP1, MID1, TCF12, RBBP4, ABI2,
S100PBP, SLC35B4, FADS1, ZNF496, GMPS, ZNF664, MSH6, CMTM4, RNF38, TNKS, RFC5, POLD3, WDR19, SEC24B, TSPYL3, WDR48, OTUD3, ALDH7A1, MAPK8, WDR27, EIF4G2, CSE1L, RBBP9, HNRNPC, MTNAP1,
MTOR, ETV3, POLE, REST, ZNF334, HMGXB4, NUP155, USP6NL, FOXJ3, THAP12, RPRD2, ARHGAP19, ZDHHC23, SF3B1, GGA2, SRSF2, POLG2, AMER1, HS2ST1, CTTNBP2, YWHAE, NUP98, PWWP2A, DDX50, GDF11,
ACTL6A, ZNF587, ZMYND8, ADAT2, WDR20, TRIM24, ZNF689, IRS1, PGBD1, KHDRBS1, NINL, MOV10, TNKS2, RBM26, NCBP1, HMGN1, CHAMP1, INTS3, DENND11, UBTD2, PHF6, ADGRL2, KANSL1, AGO1, CCDC14,
COIL, OFD1, NUP58, ZNF608, SMC1A, BMPR1A, YTHDF1, CEP57, FLVCR1, ZC4H2, ST13, VEZT, BTF3L4, WDCP, ZNF16, SUCO, POLR2B, HNRNPDL, MED12, SYNRG, PAQR8, TMED8, EZH2, NAA35, OLA1,
RFWD3, MYEF2, CGNL1, SRSF7, DHX8, SUV39H2, NUDT21, SDK1, ICE1, RIMOC1, EIF3L, BUD13, ZNF286A, NUP205, ZFR, ZMYM4, PPP4R1, ATMIN, YEATS2, SLBP, DLG5, PUM1, VHL, RYK, ZNF592,
MAP3K7, EFTUD2, MPHOSPH9, MCM8, PDCD11, PAXIP1, ZNF551, PSPC1, LMBR1, IGF2BP2, CPSF7, TMBIM6, RALGPS2, GALC, SON, SETD2, ATP6V0A2, MEIS1, STK35, SMAD9, DMTF1, THOC1, DLG3, SERBP1
